MP0002060 abnormal skin morphology
Mus musculus, Enrichr library MGI Mammalian Phenotype Level 3

Set type: genes associated with a phenotype

Genes (627):
Zmpste24, Ro60, Egln2, Rint1, Tfrc, lgh, Frem1, Dst, Nqo1, Ctnnb1, Wc, Lama3, Fntb, Lsr, Itgb5, Spen, Tsc1, Apc, Calcrl, Zdhhc21, Plcb3, Nfkbia, Socs2, Nr1h2, Spint1,
Hsd3b7, Smn1, Gata3, Hr, Hoxb4, Eloa, Nfe2l1, Prss8, Tnfrsf1a, Cdsn, Crim1, Lef1, Nprl3, Ifnar1, Crh, Col7a1, Hba-a1, Tnk1, ap, EPDM, Hbb-b1, Dsc3, Pdgfc, Efemp1, Thbs2,
Acp2, Jmjd6, Grhl1, wam, pf, Junb, Nab1, P3h1, H13, Dmtf1, Tie1, Mdm2, wal, Foxa2, Relb, RGSC836, Gtf2ird1, Ndufs4, Camk2a, Grip1, Icam1, Rb1cc1, Gab1, ALO1, Lum,
Gcnt2, fh, Lmf1, Irf2, Il1rap, Mpv17, Rac1, STRX2, Mapk7, Hba, Thbs1, Smarca2, Ahsp, Parp1, Sharpin, Fbxw7, Ern1, Kat6a, Fermt1, Il36rn, Shoc2, Enpp1, Rnf8, Lmr4, Lmr13,
Mapk14, Ppp1r13b, Msh2, Mpzl3, Prkca, Slitrk5, Lig1, Tgm1, Adam17, Xpc, Piga, Tcf3, Jdp2, Zfp36l2, Klf4, Ercc3, Gnrh1, Rab23, Skts4, STRX4, Tbk1, Dicer1, Gna13, Slc12a1, Klf6,
Msh6, Arnt, exf, Nqo2, Grhl3, Notch1, Kitl, Hbegf, Clec1b, Gnas, Slc19a1, Tnfrsf1b, Fmod, Tnfaip3, Taf10, Igf1r, PPD, Lmo2, Melm3, Apoe, Cbfb, E2f2, Col1a1, Msh3, Brd4,
Dcn, Lyst, Tph1, Hap1, Ilk, Map2k1, Rad23b, Blmh, Ercc1, Hpgds, Cldn1, Runx2, Sgk3, Senp1, Kcnj1, Fgfr2, Fkbp1a, Itgb2, Elovl4, Csf3, Cebpe, Pstpip2, Spink5, APHL, Mapk9,
St14, Tsc2, CAL5, Ercc8, Cyp7a1, Lyz2, Rad9a, Melm2, Nrgn, Ate1, Tnip1, Ercc2, Aft, SNTHR, Npm1, Rag1, Zfpm2, Hk1, Trpv3, Zfpm1, Runx1t1, Syne2, Bmpr1a, Rock1, Pdx1,
Tal1, Fst, Smad7, Snap25, Lama4, Mybl1, B2m, Tph2, Gba1, Lmna, Morf4l1, Ntf5, Ptges3, Crebbp, Ryr1, Pdgfra, Fbxo45, Jag2, Scnn1g, Krt14, Fermt3, Lamtor2, Skts-fp2, Cdk2, Fes,
Fgf23, Lamc2, Alas2, Lpar4, Egln1, Akt1, S1pr2, Nsdhl, Mgat1, Cdc42, Gfi1b, Il1rn, Evpl, Itgb1, Abcg2, Ntrk1, Lbr, Rbpj, Mdm4, scb, Avpr2, Cdh1, Ppm1d, Postn, Chuk,
Mlh1, Pros1, Spink1, sgl, Maea, Pdgfrb, Ly6a, Polb, Nfkb1, Mib1, Slc4a1, Sox21, Wdr1, Atox1, Dsc1, Gfra2, Tfpi, Cask, Sppl2b, Pdpn, Ptprb, Ahr, Aicda, Ptk2, Hoxb8,
Egr1, Brca2, Pnn, Il1r1, Rabgef1, Aqp2, Socs3, Ppard, Lhx2, Cdkn2a, Fgf10, Dsp, Diaph1, Terf1, seb, Efemp2, Ripk4, Nme2, olt, Hras, TSK2, Slc20a1, Socs1, Recql4, Pdgfb,
Pbx1, Skts11, Skts10, Mmp9, CSTZA, Cdh5, Zdhhc13, Slc4a4, Ddb2, Sc5d, Asb1, Dlgap3, Dgat2, Htt, Zap70, Pou2f1, Cav1, Foxn1, Atp7a, Xpa, Dlx3, Dbt, Hbb, Krt2, Ighm,
Fshr, Emilin1, Slc11a2, Itga6, Keap1, Lox, Lmx1a, RGSC1085, Slc39a2, Gata4, Zfp148, Pdgfa, Fn1, Cebpb, Dsg3, Fasl, Angpt2, Grk2, Vdr, Ikbkg, Atf2, Sagg, Hells, Col5a1, Skts2,
Cldn7, Lmo4, Traf6, Lrig1, Notch2, Ripk1, Pds5b, Myb, Ikzf1, Pnpla6, Rapgef2, Tnxb, Rb1, Plcd1, Reck, Naglu, Rxra, Krt6b, Gli3, Nfatc1, Rbl1, Ogn, Pck1, Foxg1, Pten,
Apoa1, Cisd2, Twist2, Ptpn6, Pold1, RGSC45, Smarca4, Itga3, Frl, Crkl, Plcb2, Ksc2, Ctse, Tll1, Il1rl2, Rag2, Ncoa6, Nf1, Foxp3, Ercc5, Ago2, Ppp1r15b, Slc27a4, SNTHR2, Sod2,
Casp14, Ptger4, Cst6, Trp63, Bdnf, Hmgn1, Pkd1, Mapkapk5, Fads2, Ctnnd1, Fbln5, ba, Tab2, Ksr1, Ercc6, Cyp27b1, Rarg, Lmr5, Prkch, Uros, Ovol1, Psl4, Pkp3, Mir126a, Bcl11b,
Orai1, Syna, Efnb2, Dkc1, Stk11, Shh, Flg, Stat3, Braf, Lactb2, Il22, Tfap2b, Elovl3, Dpt, Sp6, Col5a2, Lrp6, Atp2c1, Birc6, Rhbdf2, Rela, Gjb3, Tcf21, Pik3cg, Frem2,
ALO2, Gadd45a, P4ha1, Pou2f3, Nme1, Ctsl, Bub1b, Ctsa, Gsdma3, Col17a1, Dnm1l, STRX3, Pthlh, Aplp2, PCDHA, Xbp1, Edaradd, Med31, Plk2, Sox18, Krt10, Gfra1, Kifap3, Krt5, Neu1,
B4galt1, Ldlr, Pknox1, Itch, Sfn, Pparg, Klf1, Psen1, Sox9, Gstp2, Cyld, Nkx2-5, Skts7, Pofut1, Alox12b, Ptch2, HBB-AR, E4f1, Plod1, Tmprss6, Loricrin, Melm1, Cdk11b, Bub3, Irf6,
Sufu, Polh, Itgb4, Plagl1, Gja1, Ksc1, Lpl, Plod3, Ttc7, Cd34, Sele, Adamts2, Hsf1, Nfkbiz, Xirp2, Cd4, Scg5, Aox4, Jup, Skts5, Spta1, Meox2, Slc40a1, Supv3l1, Errfi1,
E2f4, Lamb3, Tom1l2, Ybx1, oed, Raf1, Pou3f2, Skts13, Meis1, Hoxa13, Noa, Fas, Areg, Atp2a2, Mc1r, Myh11, Krt71, Axl, Col3a1, Paqr3, Ppara, Ptch1, Slc31a1, Gstp1, Tmpo,
Krt4, Asprv1, Gata1, Il6, Smad4, Skts9, Atr, Aebp1, Scd2, Pak4, Ncor1, Hspa5, Col1a2, Flt4, Cd8a, Tulp3, E2f1, Cebpa, Mapk8, Cdkn2b, Skts6, Dse, Krt6a, Brca1, Nlrp3,
Loxl1, Mmp14, Psl2, Trim71, Ptprd, Meox1, Taf4, Cacna1s, Ctnna1, Slc9a1, Fgf9, Neil1, Stat6, Slc39a13, Cbs, Ctsb, Ppib, Fech, Cdkn1a, Ass1, Tcrd, Gnasas1, Sav1, Tcf15, Dgat1,
Traf3ip2, Plec, Bhlhe22, Ptgs1, Esr2, Fras1, Tbx1, Gjb2, Eaf2, Abca12, Ptgs2, Dsg4, Fbn1, Hlx, Kras, Skts12, Scd1, Mp53d3, Mta2, Map3k11, Ncf1, Egfr, Slc30a4, Trp53, Zmiz1,
Yy1, Skts8
